Organism: Drosophila melanogaster
Source: Gene Ontology annotations
Aspect: cellular component
Evidence codes: IBA biological aspect of ancestor; ISS sequence or structural similarity

Genes annotated directly (3):
- koi (klaroid): part of, IBA
- Msp300 (Muscle-specific protein 300 kDa): part of, IBA; ISS PMID:24492984
- spag4 (sperm-associated antigen 4): part of, IBA

GO term: meiotic nuclear membrane microtubule tethering complex
A nuclear membrane protein complex which connects the nuclear outer and inner membranes together, and links links the nuclear lumen to cytoplasmic microtubules during meiosis.
Identifier: GO:0034993
Synonyms: LINC complex; LInker of Nucleoskeleton and Cytoskeleton complex; SUN-KASH complex
Parent terms: is a nuclear membrane microtubule tethering complex; part of microtubule organizing center attachment site
